Organism: Mus musculus
Source: TargetScan Mouse
Method: predicted from conserved seed matches in 3' UTRs; 8mer sites are usually the strongest, then 7mer-m8 and 7mer-A1

Predicted targets whose best site is 7mer-1a (158):
Nudt21, Kcnh7, Tbp, Eya4, Pappa2, Herc4, Zbtb21, Ednra, Cd46, Dcc, Pdgfra, Ppp4r4, Hoxd3, Taf4b, Dmrt2, Zcchc14, Zfp503, Erich3, Leap2, Olig3, Zc3h12b, Nol7, Ccnj, Flrt2, Otud7a,
Gpr149, Atp2b1, Ube2i, Akirin2, Hipk2, Adamts5, Fmn2, Dennd6a, Tmem11, Fgf16, Cdh6, Trim71, Fbxo11, Rab22a, Arid1b, Mindy2, C8b, Grin2a, Tra2b, Dlg1, Fgf22, Trip6, Tesk1, Sim1, Rspo1,
Nr5a2, Fut4, Ctnnd2, Parp8, Slc45a4, Snap91, Slc5a9, Herc2, Lpar6, Amfr, Retsat, Usp15, Cd93, Gnptab, Mtf2, Ints13, Cul2, Sh3bp5, Cxadr, Tcf7l2, Rc3h2, Acbd3, Ncf2, S100z, Ppm1a,
Pitpnb, Tns4, Ociad2, Ctcf, Anp32a, Ano8, Thap12, Sar1a, Gpbp1l1, Pla2g12b, Pim3, Nrg1, Arhgap1, Rnf144a, Kif1b, Mapre1, Pnpla8, Foxj3, Ppm1d, Vcf1, Mafb, Pum1, Pik3ca, Tmem33, Hnrnpr,
Ythdf2, Zfp592, Plcl1, Adgrl1, Sgcd, Mstn, Kdm6a, Tmem154, Ssbp3, Bace1, 1500009L16Rik, Cdh8, Zfp652, St3gal6, Gphn, Frk, Elovl6, Ipo7, Rnf146, Smad3, Nudt5, Zfp687, Hif1a, U2surp, Setbp1,
Vegfa, Asxl2, Rbm27, B3galt2, Ttll6, Ptprg, Hand2, Rab15, Gca, Sobp, Wdr37, Hnrnpf, Igf2r, Srek1, Gata6, Ubr5, Srrm1, Cbx8, Pals1, Zfhx3, Ddx3x, Pten, Ntrk3, Cbl, Bahd1,
Tbx3, Snn, Ran, Dgkb, Rwdd1, Ccdc66, Rnf152, Prox1

Predicted targets whose best site is 7mer-m8 (359):
Ccng1, Sec62, Nufip2, Gpr85, 5031439G07Rik, Cbx5, Slc24a2, Tsc22d1, Sp9, Ccdc171, Kctd9, Arl8b, Numbl, Nkrf, Ctnnd1, Cltc, Upf2, Sdccag8, Sparc, Gucy1a2, Dele1, Met, Zmiz1, Rfx7, Bmp5,
Pspc1, Rit2, Slc7a14, Eogt, Mast4, Antxr2, Mecp2, Ptgr2, Pcsk1, Nedd4l, Gda, Kpnb1, Tial1, Glrb, Pex3, Bmi1, Tcf24, Plekhm3, Camk2d, Rbm25, Sanbr, Zmat3, Tnpo1, Cnot10, Twf1,
Dcp2, Kcns1, Vav3, Chd2, Zbtb7b, Socs6, Lpp, Taf5, Glcci1, Etv1, Tlcd5, Mpdz, Ptpn3, Snx18, Zfp608, Xylt1, Impa1, Id4, H3f3a, Sik2, Klhl3, Isl1, Kctd16, Serpinc1, Kynu,
Fam168a, Xkr7, Vapa, Map3k20, Chd9, Prkca, Ing2, Pld2, Apc, Tmem69, Ccr5, Dnajc21, Nsg1, Rabgef1, Psd4, Ogfrl1, Foxk2, Kcnb2, Ebf3, Mbnl2, Umad1, Rapgef1, Minar1, Slc16a2, Sik1,
Uaca, Smcr8, Prkci, Ubr1, Kazn, Mab21l3, Plpp5, Gpr180, Scrn1, Sestd1, St6galnac5, Rtn4rl1, Nbea, Fbxo28, Agap1, Phf19, Tnrc6a, Gp5, Kat6a, Fkbp5, Naa30, Ebf1, Sptssa, Tox3, Gxylt1,
Fam78b, Phf12, Clstn3, Csnk1a1, En2, Insm1, Mctp2, Tshz1, Ahr, Akirin1, Plekhg3, Dnmt3b, Wls, D430041D05Rik, Dgki, Arfgap2, Ice1, Lrp4, Vcan, Ccdc178, Arf2, Egln1, Slc30a7, Pde6h, Ocel1,
Zfp292, Dnmt3a, Nemf, Pafah1b2, Ap2b1, Rcbtb2, Dnm1l, Gabrb2, Igfbp5, Nsl1, Ypel4, Wtap, Cntfr, Kcnb1, Raph1, Dgkz, Naa50, Prickle2, Nalf1, Gm28635, Bbx, Dr1, Lasp1, Atp1b4, Rnf34,
Rpgrip1l, Gls, Unc80, Acot13, Fbxl19, Cdh10, Npr3, Xpo4, Brd10, Spen, Zyg11b, Syncrip, Bmp2, Crb2, Vdac3, Ppwd1, N4bp3, Fat1, Bcl7a, 6030445D17Rik, Sez6l, Pank2, Ndufaf6, Larp1b, Tmem100,
Arhgap32, Tsc22d2, Gli3, Pcbp2, Prpf19, Gabrb3, Pcsk2, Map4k3, Msi2, Fyn, Slc12a6, Eif4e, Adcy9, Kcnn3, Klf13, Kcna4, Mapk10, Caprin1, Ccny, Tcf12, Zdhhc20, Vti1a, Rasal2, Dlx5, Elmod2,
Fubp3, Dgkh, Sema3a, Rbm47, Osbpl7, Clcn3, Klhdc8b, Mapk9, Socs3, Cnnm2, Bmal1, Egr3, Cited2, Aco2, Hspa4l, Mbnl3, Atp5mc3, Ywhaq, Fbxo43, Cul1, Dgcr2, Scfd1, Lrrcc1, Tln2, Ppp1r12a,
Pex14, Slc22a23, Slc28a3, Tnrc6b, Znrf3, Nxph1, Dcun1d3, Tmed8, Hook3, Sp4, Ppp1cb, Ppp1r2, Slc1a2, Fosl2, Man1a2, Hsd17b11, Pigh, Zmynd11, Rarb, Gm10300, Plagl2, Atp5pf, Zranb2, Kat6b, AW209491,
Nid1, Nlk, Zfp532, Insig1, Riok3, Mgat3, Gpc4, Ralb, Cluh, Rbms1, Foxp2, Vsnl1, Nfib, Cnpy1, Ndrg3, Gabpb2, Acvr2a, Nfil3, Cpeb4, B4galt4, Shh, Phlda3, Dlg5, Pde11a, Arid2,
Zfp326, S1pr3, Acvr1b, Gdap1, Abce1, Nmnat2, Egr1, Dpy19l4, Psmd1, Cdk13, Ina, Crebzf, Nbeal1, Rcor3, Exoc8, Smurf1, Anp32e, Virma, Ugcg, Kdf1, Josd1, Bmerb1, Sec24d, Ripk1, Klhl15,
Adam23, Prkg1, Psme4, Clock, Asah1, Mterf2, Cracd, Fcho1, Ids, Rnf217, Rad21l, Ak4, Trpv3, Bptf, Pcdh19, Gpat4, Ets2, Zfp397, Pxdn, Pclo, Acsl1, Zfp236, Tinag, Slitrk5, Nanp,
Zbtb46, Afap1l2, Slc4a3, Adk, Pde4d, Fam135b, Esyt3, Spire1, Fundc1

Predicted targets whose best site is 8mer (328):
Zfp654, Herpud2, Naa25, Jak1, Strbp, Aak1, Zbtb20, Abl1, Susd6, Elovl2, Tcf4, Ptprn2, Urad, Ctss, Luc7l3, Cav2, Phc3, Sema5a, Zfp644, Rab23, Rerg, Dusp5, Ythdf3, Prkag2, Ppp1r26,
Tada2b, Taf1d, Kif2a, Api5, Steap1, Ptgfr, Src, Tal2, Lpin1, Vezf1, Zfp329, Sp2, Acaca, Nsun7, Cops7b, Cask, Strn3, Ccnd1, Pik3r1, Ube2d2a, Mbnl1, Hrk, Dis3, Dph2, Cadm2,
Zmpste24, 5330438I03Rik, Lnx2, Snai2, Mex3c, Adamts15, Atf6, Triap1, Tada1, Adamts6, Tmem248, Plpp3, Zmym4, Orc4, Ebf2, Map3k1, Col4a4, Plet1, Phox2b, Parm1, Serpinb9c, Kcnd3, Pdap1, Ddx6, Trps1,
Plscr2, Rap2a, Zfp91, Plaa, Lpo, Btbd7, Arfgef3, Slc38a2, Aste1, Ablim3, Lin7a, Krt87, Nkx6-2, Il24, Serpinb9e, Irs2, Cr1l, Chst7, Serpinb9h, S1pr1, Bcl11b, Morc4, Ptp4a1, Tmem37, Gabarapl1,
Senp8, Mrpl39, Noct, Btg1, Dpm1, Tfdp2, Qser1, Slc25a23, Cilk1, Tnks, Krt1, Rnf38, Smoc2, Mafk, Stx16, Med14, Srsf1, Slc9a7, Slc60a2b, Hnrnpl, Actr2, Memo1, Rgs7bp, Clec1a, Prps2,
Slc17a6, Fam47e, Csn2, Hoxa3, Slc39a8, Kcnk10, Wdfy3, Nap1l5, Morf4l2, Gad2, Macir, Pxn, Limd2, Col17a1, Postn, Fam184b, Phex, Skp2, Cyp19a1, Hipk1, Csrnp2, Rab10, Dtl, Socs2, 1700034J05Rik,
Zfp704, Mrpl47, Ube3a, Camk4, Zfp281, Mical2, Tshr, Homer1, Mef2c, Arih1, Ap3m1, Mfsd4b3-ps, Sgtb, Atf7ip, Foxk1, Nfam1, Cldn16, Cntnap5c, Inhba, Hadh, Mbd6, Derl2, Hnrnpa2b1, Hadhb, Fbxl17,
Appl1, Sgk3, Ubxn8, Cyp7b1, Dcaf17, Slc39a9, Cnih3, Lats2, Atg14, Ppm1e, Crebrf, Akap6, Dstyk, Slitrk2, Spag9, Mblac2, Ell2, Ca5b, AI837181, Slc5a10, Gnao1, Asb4, Slitrk3, Gpatch1, Lratd1,
Gskip, Ctdspl2, B3gnt5, Hcar2, Thsd7a, Rgs17, Tpr, Serpinb9f, Adamts8, Kcmf1, Rtp4, Epc2, Cacng7, Zfp148, Crk, Bicral, Arhgef3, Avl9, Entpd1, Kcnc1, Mkx, Smad1, Grhl3, Zfp462, Ube2b,
Zfp316, Syngr4, Insyn2b, Dpy19l3, Sema6a, Hycc2, Tmc3, Six5, Trim23, Nup153, Krt35, Cyb5b, Marchf2, Prokr1, A930018P22Rik, Gatb, Khdrbs1, Nuak1, Ovol1, Cep43, Adgrg2, Eya1, Hcrtr2, Prr15, Klf10,
Gstz1, Stxbp4, Slc12a2, Zbed4, Nova1, Nr2c2, Slc4a5, Arhgap42, Syt2, Kcnq5, Trpm6, Ivns1abp, Hnrnpul2, Gapt, Eml5, Hdx, Hs2st1, Tet1, Gpbp1, Bhlha9, Slc4a4, Kcnj13, Cdc14b, Morf4l1, Ppil6,
Tardbp, Smim13, Aff4, Lcor, Pmm2, Fam170b, Rap1a, Cab39, Igsf10, Mpp7, Tmem182, Lix1, Cdk5rap2, Chst2, Fam171a1, Zdhhc9, Farp1, Prkcb, Ubfd1, A1cf, Scn1a, Tmem126a, Map3k13, Ap5m1, Npas4,
Ankrd52, Selenot, Atp8a2, Osbpl8, Zcchc8, Cblif, Prkaa2, Get1, Tnik, Tbk1, Mtf1, Ripor1, Septin3, Afap1, Lonrf2, Ferry3, Adam1b, Hcar1, Atf2, Igsf6, Itpr2, Slc32a1, Slc16a14, Lrrtm2, St8sia6,
Agpat5, Gm21976, Lmo4

microRNA family: miR-203-3p.1
